increased ribonucleotide incorporation on lagging strand
Schizosaccharomyces pombe, PomBase single-locus phenotype annotations

A cellular process phenotype observed in the vegetative growth phase of the life cycle in which more ribonucleotides than normal are incorporated into the lagging strand during mitotic DNA replication.

Identifier: FYPO:0005031
Synonyms: increased ribonucleotide residue incorporation on lagging strand
Parent terms: is a increased ribonucleotide incorporation into DNA

Genes whose perturbation gives this phenotype (2):
- cdc6 (DNA-directed DNA polymerase delta Cdc6): cdc6-L591G (amino_acid_mutation, Not assayed or wild type, gel electrophoresis) PMID:26436826
- pol1 (DNA-directed DNA polymerase alpha catalytic subunit POL1): pol1-L850F (amino_acid_mutation, Not assayed or wild type, Other) PMID:33568651
